calcium ion binding
Homo sapiens, Gene Ontology annotations

Binding to a calcium ion (Ca2+).

Identifier: GO:0005509
Parent terms: is a metal ion binding
Child terms with annotated genes: calcium ion binding involved in regulation of presynaptic cytosolic calcium ion concentration (2); calcium ion binding involved in regulation of postsynaptic cytosolic calcium ion concentration (1)
Aspect: molecular function
Evidence codes: EXP inferred from experiment; IBA biological aspect of ancestor; IDA direct assay; IEA electronic annotation; IMP mutant phenotype; IPI physical interaction; ISA sequence alignment; ISS sequence or structural similarity; NAS non-traceable author statement; TAS traceable author statement

Genes annotated directly (255):
- ACER3: enables, IDA PMID:30575723
- ADAMTS13: enables, TAS PMID:11557746
- ADGRL3: enables, IDA PMID:26235030; IEA
- ADGRV1: enables, IDA PMID:10976914
- AIF1: enables, IEA; IBA; ISS PMID:17011575
- ALOX15B: enables, IDA PMID:24497644
- ALPL (alkaline phosphatase, biomineralization associated): enables, IDA PMID:11395499
- AMY1A: enables, IDA PMID:12527308; IDA PMID:15299664; IEA
- AMY1B: enables, IDA PMID:12527308; IDA PMID:15299664; IEA
- AMY1C: enables, IDA PMID:12527308; IDA PMID:15299664; IEA
- AMY2A: enables, IDA PMID:10769135; IEA
- ANXA1: enables, EXP PMID:11078886; TAS PMID:2967291; IEA; ISS
- ANXA10: enables, TAS PMID:10458909; IEA
- ANXA13: enables, IDA PMID:27676605; IEA
- ANXA4: enables, IDA PMID:20237821; IEA
- ANXA8: enables, IDA PMID:15644210; IEA
- AOAH: enables, IDA PMID:29343645; IBA; IEA
- AOC1: enables, IDA PMID:12072962; IDA PMID:19764817
- AOC3: enables, IDA PMID:16046623
- APCS (amyloid P component, serum): enables, IDA (directly positively regulates complement component C1q complex binding; directly positively regulates virion binding) PMID:23544079
- ARSA: enables, IDA PMID:12888274
- ASAH2: enables, IDA PMID:26190575
- ASPH: enables, NAS PMID:11007777; TAS PMID:11007777; IDA PMID:22586105
- ASPN: enables, IDA PMID:19589127
- ASTN2: enables, IDA
- ATP2A1: enables, IMP PMID:9405806; ISS; IEA
- ATP2A2: enables, IDA PMID:16402920
- ATP2B2: enables, IDA PMID:7929331
- ATP2C1: enables, IDA PMID:12707275; IDA PMID:16192278
- BAIAP3 (BAI1 associated protein 3): enables, IDA PMID:28626000
- BCL2L10: enables, IMP PMID:21705382
- BNIP2: enables, TAS PMID:7954800
- BRAF: enables, IDA PMID:18567582
- C1R: enables, IDA PMID:20178990; IEA
- C2CD5: enables, IDA PMID:21907143; IBA; IEA
- CABP1: enables, TAS PMID:9920909; IEA
- CABP2: enables, TAS PMID:10625670; IEA
- CABP4: enables, TAS PMID:15452577; NAS PMID:16960802; IEA
- CABP5: enables, NAS PMID:10625670; IEA
- CABS1: enables, IEA; ISS; IBA
- CABYR: enables, IDA PMID:11820818; IEA; IBA
- CALB1: enables, IMP PMID:18359862; IDA PMID:30289411; IEA; IBA
- CALM1: enables, IDA PMID:11807546; IDA PMID:23040497; IDA PMID:26164367; IDA PMID:26969752; 9 more
- CALM2: enables, IDA PMID:11807546; IDA PMID:23040497; IDA PMID:26164367; IDA PMID:26969752; 6 more
- CALM3: enables, IDA PMID:11807546; IDA PMID:23040497; IDA PMID:27516456; IDA PMID:31454269; 5 more
- CALML3 (calmodulin like 3): enables, TAS PMID:8428750; IEA; IBA
- CALML5: enables, TAS PMID:10777582; IEA; IBA
- CALR: enables, TAS PMID:11149926; TAS PMID:15474971; IDA PMID:21590275; IMP PMID:21705382; 4 more
- CALU: enables, IDA PMID:10094503; TAS PMID:9218460; IEA; IBA
- CAMKK2: enables, IDA PMID:11395482
- CANT1 (calcium activated nucleotidase 1): enables, IDA PMID:16835225; IEA
- CANX: enables, TAS PMID:8136357; IEA; IBA
- CAPN1: enables, IDA PMID:9271093; IEA
- CAPN9: enables, TAS PMID:9524069; IEA
- CAPS: enables, TAS PMID:2540953; IEA
- CASQ1: enables, IDA PMID:22337878; IDA PMID:28895244; IEA; IBA
- CASQ2: enables, IDA PMID:16601229; IDA PMID:16908766; IDA PMID:17881003; IDA (has input ChEBI:29108) PMID:21416293; 2 more
- CASR: enables, IDA PMID:27434672; IBA
- CD320: enables, IDA PMID:27411955
- CDH24: enables, IDA PMID:12734196; IEA
- CEMIP2: enables, IDA PMID:28246172
- CETN2: enables, NAS PMID:8248209; IEA; IBA
- CHP1: enables, IDA PMID:15035633; IEA; IBA
- CHP2: enables, IDA PMID:21392185; IEA; IBA
- CIB1: enables, IMP PMID:15475008; IEA; IBA
- CIB2: enables, IDA PMID:22779914; IEA; IBA
- CIB3: enables, IDA PMID:22779914; IEA; IBA
- CIB4 (calcium and integrin binding family member 4): enables, IDA PMID:22779914; IEA; IBA
- CLEC3B (C-type lectin domain family 3 member B): enables, IDA PMID:9786936
- CLEC4A: enables, IDA PMID:27015765
- CLEC4E: enables, IDA PMID:24101491
- CLEC6A: enables, IDA PMID:28652405
- COLEC11 (collectin subfamily member 11): enables, IDA PMID:25912189
- COMP: enables, IDA PMID:10852928; IDA PMID:11084047; TAS PMID:7670472; IEA
- CPNE1: enables, IMP PMID:25450385
- CPNE6: enables, TAS PMID:9645480
- CRACR2A: enables, IDA PMID:20418871; IEA
- CRNN: enables, NAS PMID:11056050; IEA; IBA
- CRP: enables, IDA (directly positively regulates complement component C1q complex binding) PMID:23544079
- CSN2: enables, TAS PMID:2387396
- DHH: enables, IDA PMID:19561611; IBA; IEA
- DMP1: enables, EXP PMID:32190922; TAS PMID:8509401
- DNASE1L2: enables, TAS PMID:9205125
- DNASE1L3: enables, TAS PMID:9205125
- DNER (delta/notch like EGF repeat containing): enables, NAS PMID:11950833; IEA
- DSG1: enables, NAS PMID:1770008; IEA; IBA
- DSPP: enables, TAS PMID:9879917
- DUOX1: enables, IDA PMID:33420071; IEA
- DUOX2: enables, IDA PMID:15972824; IEA
- DYSF: enables, IDA PMID:24239457; IBA
- EML1: enables, NAS PMID:9226380
- ENPP2: enables, IDA PMID:26371182; ISS; IEA
- ENPP3: enables, IDA PMID:29717535
- ESYT2: enables, IDA PMID:24373768; IBA
- F9: enables, EXP PMID:14722079; IDA PMID:14722079; IDA PMID:20121197; IDA PMID:9169594; 1 more
- FBLN1: enables, IDA PMID:9278415; IEA
- FBLN2: enables, TAS PMID:7806230; IEA
- FBN1: enables, IDA PMID:15062093; IDA PMID:7691719; IEA
- GALNT3: enables, IDA PMID:9295285
- GCA: enables, IDA PMID:11717497; TAS PMID:1530588; IEA; IBA
- GJB2: enables, IDA PMID:26753910
- GLCE: enables, IDA PMID:30872481
- GRM7: enables, IDA PMID:18599484
- GSN: enables, TAS PMID:1321812; IMP PMID:14596804
- GUCA1A: enables, IEA; ISS; IBA
- HPCA (hippocalcin): enables, IDA PMID:28398555; NAS PMID:8387172; IEA; IBA
- HPCAL1: enables, TAS PMID:8038222; IEA; IBA
- HPCAL4: enables, TAS PMID:10520747; IEA; IBA
- HPGDS: enables, IDA PMID:12627223
- HRC (histidine rich calcium binding protein): enables, TAS PMID:2037293; IDA PMID:24125847; IEA
- HSP90B1: enables, TAS PMID:10497210
- HSPA5: enables, TAS PMID:16130169
- IDS: enables, IDA PMID:28593992
- IHH: enables, IDA PMID:21537345; IBA; IEA
- IQGAP1: enables, IDA (negatively regulates protein kinase binding; negatively regulates MAP kinase scaffold activity; directly positively regulates calmodulin binding) PMID:18567582
- ITGA5: enables, IDA PMID:33962943
- ITGB1: enables, IDA PMID:33962943
- ITIH1: enables, TAS PMID:2446322
- ITLN1: enables, IDA PMID:26148048
- ITPR3: enables, IDA PMID:37898605; IBA
- ITSN1 (intersectin 1): enables, NAS PMID:9799604; IEA
- KCNIP1: enables, IDA PMID:17187064; IEA; IBA
- KCNIP2: enables, TAS PMID:11287421; IEA; IBA
- KCNIP3: enables, TAS PMID:10900016; IEA; IBA
- KCNIP4: enables, IDA PMID:11847232; IEA; IBA
- LCP1: enables, NAS PMID:2378651; IEA
- LETM1: enables, TAS PMID:10486213; TAS PMID:26975899; IEA
- LOXL2: enables, IDA PMID:29581294
- LPL: enables, IDA PMID:16179346; IDA PMID:30559189
- LRP2: enables, IDA PMID:23275343; IEA
- LTBP4: enables, TAS PMID:9271198; NAS PMID:9660815; IEA
- MAN1A1: enables, TAS PMID:8223597; IEA
- MAN1B1: enables, TAS PMID:10521544; IEA
- MAN1C1: enables, TAS PMID:10915796; IEA
- MASP1: enables, IDA PMID:18596036; IEA
- MCTP1: enables, IDA PMID:15528213; IBA
- MCTP2: enables, IDA PMID:15528213; IBA; IEA
- MELK (maternal embryonic leucine zipper kinase): enables, IDA PMID:16216881
- MICU1: enables, IDA PMID:23101630; IDA PMID:24514027; TAS PMID:26975899; IEA; 1 more
- MICU2: enables, IDA PMID:31397067; IEA; IBA
- MMP12: enables, IMP PMID:11575928
- MMP13 (matrix metallopeptidase 13): enables, IDA PMID:23913860
- MYL2: enables, IDA PMID:11102452; IEA; IBA
- NAALADL1 (N-acetylated alpha-linked acidic dipeptidase like 1): enables, IDA PMID:25752612
- NCS1: enables, TAS PMID:11092894; IEA; IBA
- NDUFAB1: enables, NAS PMID:10234612
- NELL2: enables, IDA PMID:32198364; IEA
- NOL3: enables, IMP PMID:15509781
- NOTCH4: enables, TAS PMID:11823422; IEA
- NUCB2: enables, EXP PMID:32184136; TAS PMID:7811391; IEA; IBA
- OC90: enables, IEA; ISS; IBA
- OCM: enables, IDA PMID:15610002; NAS PMID:8354278; IEA; IBA
- OCM2: enables, NAS PMID:8354278; IEA; IBA
- OTOF: enables, ISS; IBA
- PADI1 (peptidyl arginine deiminase 1): enables, IDA PMID:27393304; IEA
- PADI4: enables, IDA PMID:16567635; IEA
- PCP4: enables, IDA PMID:23204517; IBA
- PDCD6: enables, IDA PMID:25667979; IEA; ISS
- PEF1: enables, TAS PMID:10486255; IEA
- PITPNM1: enables, IDA PMID:10022914
- PITPNM2: enables, IDA PMID:10022914
- PITPNM3: enables, IDA PMID:10022914
- PKD2: enables, IDA PMID:24990821; IDA PMID:38483987; IEA; ISS; 1 more
- PKD2L1: enables, IDA PMID:22193359; IEA; ISS; IBA
- PLA2G1B: enables, IDA PMID:7060561; IEA; IBA
- PLA2G2E: enables, IDA PMID:28883454; IEA; IBA
- PLA2G4A: enables, IDA PMID:9430701; IDA PMID:9665851; IEA; IBA
- PLA2G4B: enables, NAS PMID:10085124; IEA; IBA
- PLSCR1: enables, IDA PMID:18629440; IDA PMID:23590222; IDA PMID:23659204; IDA PMID:24343571; 2 more
- PLSCR2: enables, NAS PMID:10930526
- PLSCR3: enables, NAS PMID:10930526; IMP PMID:18358005; IMP PMID:29337693; IMP PMID:31769662
- PLSCR4: enables, NAS PMID:10930526
- PNLIPRP2: enables, IDA PMID:18702514
- PON1: enables, IDA PMID:15098021
- PPP3CA: enables, NAS PMID:8392375
- PPP3CB: enables, IDA PMID:8524402
- PPP3R1: enables, NAS PMID:2558868; IEA
- PRSS2 (serine protease 2): enables, IDA PMID:12709065
- PRSS3: enables, IDA PMID:11827488; IDA PMID:6698368
- PTMA: enables, EXP (has input ChEBI:3312) PMID:34439840
- PVALB: enables, IDA PMID:15122922; IDA PMID:39584689; IEA; IBA
- RAPGEF2: enables, NAS PMID:10934204
- RASGRP1: enables, IMP PMID:23908768; TAS PMID:9582122; IEA
- RASGRP2: enables, NAS PMID:10918068; TAS PMID:9789079; IEA
- RASGRP3: enables, NAS PMID:10934204; IEA
- RCN1: enables, TAS PMID:8416973; IEA; IBA
- RCN2: enables, TAS PMID:8034671; IEA; IBA
- RCN3: enables, IDA PMID:16433634; IEA; IBA
- RCVRN: enables, TAS PMID:1672047; IEA; IBA
- REPS2: enables, TAS PMID:9928989; IEA
- RET (ret proto-oncogene): enables, IDA PMID:11445581; IDA PMID:9575150; IEA
- RGN: enables, IDA PMID:20329768; TAS PMID:7548213; IEA; ISS
- RHOT1: enables, IDA PMID:27605430; IEA
- RUNX1: enables, IDA PMID:12217689
- S100A1: enables, TAS PMID:1998503; IEA; IBA
- S100A12: enables, TAS PMID:18443896; TAS PMID:7626002; IEA; IBA
- S100A13: enables, IDA PMID:16145699; IDA PMID:17374362; IBA
- S100A14: enables, NAS PMID:16682778; IBA
- S100A16: enables, IDA PMID:17030513; IEA; IBA
- S100A2: enables, NAS PMID:9481475; IEA; IBA
- S100A4: enables, TAS PMID:8204608; IEA; IBA
- S100A5 (S100 calcium binding protein A5): enables, IDA PMID:19536568; IEA; IBA
- S100A6: enables, IDA PMID:11937060; NAS PMID:12577318; IEA; IBA
- S100A7: enables, IDA PMID:8077703; IEA; IBA
- S100A8 (S100 calcium binding protein A8): enables, TAS PMID:2149559; TAS PMID:22489132; IEA; IBA
- S100A9 (S100 calcium binding protein A9): enables, TAS PMID:2149559; TAS PMID:22489132; IEA; IBA
- S100B: enables, EXP PMID:18384084; IDA PMID:20950652; TAS PMID:8202493; NAS PMID:9519411; 2 more
- S100G: enables, TAS PMID:1610358; IEA; IBA
- S100P: enables, TAS PMID:1633809; IEA; IBA
- S100Z: enables, IDA PMID:11747429; IEA; IBA
- SCGN: enables, NAS PMID:10811645; IEA; IBA
- SCIN: enables, TAS PMID:11568009; ISS
- SCUBE1 (signal peptide, CUB domain and EGF like domain containing 1): enables, TAS PMID:12270931; IEA
- SDF4: enables, IDA PMID:17442889; IEA; ISS; IBA
- SELL: enables, IDA PMID:28011641
- SELP: enables, IDA PMID:11081633
- SHH (sonic hedgehog signaling molecule): enables, IDA PMID:19561609; IBA; IEA
- SLC25A12: enables, IDA PMID:25410934; IDA PMID:9722566; IEA
- SLC25A13: enables, IDA PMID:10642534; IDA PMID:25410934; IEA
- SLC25A23: enables, TAS PMID:26975899; IEA
- SLC25A24: enables, EXP (has input ChEBI:29108) PMID:24332718; IDA PMID:24332718; IEA
- SLC9A1 (solute carrier family 9 member A1): enables, EXP (has input ChEBI:3312) PMID:34439840
- SLIT1: enables, NAS PMID:9813312; IEA
- SLIT2: enables, NAS PMID:9813312; IEA
- SLIT3: enables, NAS PMID:9813312; IEA
- SMOC2: enables, IEA; ISA PMID:12741954
- SNCA: enables, IDA PMID:11312271; IDA PMID:11850416
- SNCB: enables, IDA PMID:11312271
- SPARC: enables, IDA PMID:7034958; IEA; IBA
- SPOCK1: enables, IDA PMID:9323035; IEA; IBA
- SPOCK2 (SPARC (osteonectin), cwcv and kazal like domains proteoglycan 2): enables, IDA PMID:10386950; IEA; IBA
- SPP1: enables, IPI with ChEBI:29108 PMID:24928493; EXP (has input ChEBI:29108) PMID:33914399
- SRI: enables, IDA PMID:17215369; IEA; IBA
- STIM1: enables, IDA PMID:16005298; IBA; IEA
- STIM2 (stromal interaction molecule 2): enables, IDA PMID:18166150; IBA; IEA
- SYT5 (synaptotagmin 5): enables, IDA PMID:27793683
- TCHH: enables, TAS PMID:7685034; IEA
- TESC: enables, IDA PMID:11696366; IDA PMID:21553168; IEA; IBA
- TGM2: enables, IDA PMID:23941696
- TGM3: enables, IDA PMID:12679341
- THBD: enables, TAS PMID:10336638; IEA
- THBS1: enables, NAS PMID:9304800; IEA
- THBS3: enables, NAS PMID:7558000; IEA
- THBS4: enables, IDA PMID:16246837; IDA PMID:7852353; IEA
- TKT: enables, IDA PMID:20667822
- TNFAIP6: enables, IDA PMID:26468290
- TNNC1: enables, IDA PMID:12840750; IDA PMID:18092822; IEA; IBA
- TPD52: enables, IDA PMID:15576473
- TPM4: enables, NAS PMID:1836432
- TPT1 (tumor protein, translationally-controlled 1): enables, IDA PMID:15162379; IDA PMID:15958728; IBA
- TRPM2: enables, IMP PMID:19171771; IDA PMID:30467180
- TRPM4: enables, IDA PMID:29217581
- TTN: enables, IDA PMID:7607248
- TUBB4A: enables, IMP PMID:10211825
- VIL1: enables, IDA PMID:11500485; IMP PMID:15272027

Genes annotated directly: enables, IEA (371):
SWAP70, TBC1D8B, DCHS2, CAPN12, CAPN2, WDR49, EEF2K, RYR3, GPD2, PAMR1, ANXA5, EFCAB7, FAT1, ACTN4, NKD1, PCDHB15, PCDHB11, PCDHGA10, DGKG, PCDHGA8, CLSTN2, UNC13A, MYL1, PLA2G12B, CD248,
TTYH1, MAN1A2, RASEF, LRP4, C1S, TLL2, ACTN2, SVEP1, NECAB3, PLCD1, ADGRL4, CDH20, PADI6, PCDH12, MATN1, GNPTAB, EFCAB5, DRC8, UNC13C, TBC1D9B, NOTCH1, CELSR3, MYL6B, USP32, PCDHGC4,
FLG2, DLL4, PCDHGA7, ANXA2, EFEMP1, HRNR, CDHR4, RAB11FIP3, PLCG1, SYT7, RAB44, FKBP9P1, PCDHGC3, NID1, CACNA1B, LTBP3, PCDHA13, EHD3, VWA2, PRRG2, STAB1, CDH3, DGKB, VCAN, CUBN,
FAT2, DNAH7, TENM2, CDHR1, SCUBE3, NID2, PCDH7, NECAB2, NOTCH2NLC, CPS1, EPS15, ANXA2P2, TLL1, DAG1, MYL4, NIN, CD93, PLCH1, EFEMP2, VLDLR, LTBP2, DST, AMELX, HMCN2, CRB2,
NPNT, FBLN5, EDEM3, ACTN3, CELSR1, RYR2, PLCB3, CAPS2, AMY2B, MCFD2, MATN2, EPS15L1, PRRG1, BMP1, SELENON, PLCB1, SULF2, PCDHA6, PROC, PCDHA10, PRRG3, EFCAB12, CABP7, TPO, RASGRP4,
DLK2, PCDHAC1, CDH26, PCDHAC2, UMODL1, PCDHGA12, EDEM2, NCAN, PVALEF, MYL9, CDH6, THBS2, CRACR2B, NOTCH3, PLCB4, ANXA7, PLS1, NBPF26, PCDH11Y, CDH4, PCDHB9, ADGRE5, MATN4, PCDHB7, HABP2,
PPEF2, PCDHGA6, PKD1L2, MYL12B, FKBP7, PPP2R3A, SGCA, CAPN14, DLL1, PPP3R2, PCDHGB5, PCDHGA11, PLCB2, FKBP10, LDLR, CDH18, PLA2G12A, CRELD2, FBN3, EGF, CAPN11, SUSD1, PCDH8, SCUBE2, CDH1,
SPATA21, OIT3, PPP2R3B, PCDHGA9, CRTAC1, CALN1, CRB1, TNNC2, MGP, HSPG2, LRP8, PCDHB18P, RHOT2, VWCE, MYL3, ITSN2, CAPN8, MYL12A, PCDHB14, ANXA11, CDH12, FBN2, NOTCH2NLA, PCDH9, DLK1,
PCDHB2, EGFL6, PLCD4, PPEF1, CDH8, HMCN1, PLS3, ANXA8L1, CLSTN3, PCDHB3, PCDHB10, PADI2, NKD2, CDH13, JAG1, EHD1, F2, ACTN1, SNED1, NOTCH2, NINL, PCDHGB1, LALBA, CACNA1E, PKDREJ,
CAPNS1, SULF1, PCDHGB6, PRRG4, ANXA3, CDHR2, MEGF6, MASP2, PCDHGB7, F12, PCDHB1, CDH9, FLG, JAG2, CAPNS2, P4HTM, PCDHA8, PCDHA11, EFCAB10, NOX5, PCDHB16, PRKCSH, BGLAP, FAM20C, CDH19,
EHD2, RHBDL3, CLSTN1, STAB2, SLC25A25, PCDHGB3, DLL3, EFCAB14, PCDHA1, EFHB, GAS6, EGFLAM, EFCAB3, F7, CDH22, CDH17, PCDHGA5, ANXA6, EFCAB8, PADI3, RPTN, ADGRE2, PCDHB5, LPCAT1, FSTL4,
CCBE1, ITGB1BP2, CDH5, PROS1, DGKA, MMRN1, F10, PLCH2, PCDH17, EDIL3, EHD4, EGFL8, HEG1, UNC13B, CBL, MEGF8, EYS, NOTCH2NLR, CAPSL, NOTCH2NLB, PCDHGB4, MATN3, ANKEF1, CDH10, RAB11FIP4,
CDHR3, CDH7, PCDHA12, ANXA9, FAT3, ADGRE3, CRELD1, PCDHGA3, EFCC1, REPS1, PROZ, SYT1, FAT4, FBLN7, PKD2L2, SMOC1, PCDHA9, DCHS1, PCDHGA1, EFHC1, PCDH18, LRP1B, FKBP14, PCDHA5, PCDHGA2,
FSTL5, CELSR2, SYT4, CCDC47, LTBP1, PCDH19, EGFL7, ADGRE4P, DOC2B, PCDHA2, PCDHB13, MACF1, CDH15, LPCAT2, PCDH11X, PCDHB4, ZZEF1, PLCZ1, EPDR1, CBLB, PCDH20, CDH23, EFCAB6, NELL1, FSTL1,
PCDHGB2, TBC1D9, EFHC2, PCDHB12, SPTA1, PCDHGA4, SPTAN1, CBLC, CDH11, NECAB1, PCDH1, CGREF1, PCDHGC5, EDEM1, UMOD, PCDH15, PCDH10, ADGRE1, PCDHA3, CDH16, MYL6

Genes annotated directly: enables, IBA (12):
- ESYT1 (extended synaptotagmin 1)
- ESYT3 (extended synaptotagmin 3)
- FER1L5 (fer-1 like family member 5)
- ITPR1 (inositol 1,4,5-trisphosphate receptor type 1)
- SNTN (sentan, cilia apical structure protein)
- Q56UQ5
- PLA2G4C (phospholipase A2 group IVC)
- S100A10 (S100 calcium binding protein A10)
- TPT1P8 (TPT1 pseudogene 8)
- MYOF (myoferlin)
- ITPR2 (inositol 1,4,5-trisphosphate receptor type 2)
- S100A3 (S100 calcium binding protein A3)

Genes annotated directly: enables, ISS; IEA (5):
OTOL1, SRR, SYT10, TTYH2, TTYH3

Genes annotated directly: enables, IEA; ISS (12):
PRF1 AGRN CDH2 LRP1 PCDHA4 PCDHB8 PCDHB6 CAPN3 EFCAB9 CDHR5 FKBP9 PCDHA7

Genes annotated directly: enables, IEA; IBA (42):
- NCALD (neurocalcin delta)
- CETN1 (centrin 1)
- CALML6 (calmodulin like 6)
- FSCB (fibrous sheath CABYR binding protein)
- EFHD2 (EF-hand domain family member D2)
- MICU3 (mitochondrial calcium uptake 3)
- GUCA1C (guanylate cyclase activator 1C)
- DSG2 (desmoglein 2)
- EFCAB11 (EF-hand calcium binding domain 11)
- CETN3 (centrin 3)
- DSC3 (desmocollin 3)
- S100A11 (S100 calcium binding protein A11)
- DSC2 (desmocollin 2)
- DSG4 (desmoglein 4)
- SPARCL1 (SPARC like 1)
- CLXN (calaxin)
- VSNL1 (visinin like 1)
- MYL10 (myosin light chain 10)
- CALML4 (calmodulin like 4)
- PLA2G10 (phospholipase A2 group X)
- MYL7 (myosin light chain 7)
- DSG3 (desmoglein 3)
- MYL5 (myosin light chain 5)
- NUCB1 (nucleobindin 1)
- S100A7P3 (S100 calcium binding protein A7 pseudogene 3)
- PLA2G4D (phospholipase A2 group IVD)
- PLA2G4E (phospholipase A2 group IVE)
- MYL11 (myosin light chain 11)
- PLA2G2F (phospholipase A2 group IIF)
- PLA2G2C (phospholipase A2 group IIC)
- PLA2G4F (phospholipase A2 group IVF)
- EFHD1 (EF-hand domain family member D1)
- PLA2G2D (phospholipase A2 group IID)
- PLA2G2A (phospholipase A2 group IIA)
- SPOCK3 (SPARC (osteonectin), cwcv and kazal like domains proteoglycan 3)
- PLA2G5 (phospholipase A2 group V)
- CALB2 (calbindin 2)
- GUCA1B (guanylate cyclase activator 1B)
- DSC1 (desmocollin 1)
- AIF1L (allograft inflammatory factor 1 like)
- S100A7A (S100 calcium binding protein A7A)
- CLGN (calmegin)

Genes annotated directly: enables, ISS (15):
ADAM8, CABCOCO1, CDK5R1, ENPP1, GRIN1, MEX3B, NRXN1, PAM, PCLO, PGS1, PNLIPRP1, RPH3A, RYR1, SLC8A1, TRPM5

Shown not to apply (3):
- CALR3 (calreticulin 3): enables, IDA PMID:21590275
- SYT11 (synaptotagmin 11): enables, ISS
- REG4 (regenerating family member 4): enables, IDA PMID:20692269

Complexes and other annotated entities (62):
- Laminin111-nidogen complex: enables, NAS PMID:3109910
- Laminin221-nidogen complex: enables, NAS PMID:3109910
- Thrombospondin 2 complex: enables, NAS PMID:15094115
- Thrombospondin 5 complex: enables, IDA PMID:19276170
- Thrombospondin 1 complex: enables, NAS PMID:15094115
- Fibrinogen complex: enables, IPI PMID:19296670
- Mitochondrial calcium uniporter complex, MICUB variant: enables, NAS PMID:31533452
- Cav1.1 voltage-gated calcium channel complex, CACNA2D3-CACNB3-CACNG1 variant: enables, ISS
- CL-LK-MASP1 lectin-protease complex: enables, IPI PMID:25912189
- Coagulation factor Va-Xa complex: enables, IPI PMID:21345673
- NMDA receptor complex, GluN1-GluN2B: enables, NAS PMID:34321660
- Coagulation factor VIIIa complex, heavy chain variant 1: enables, IPI PMID:28397397
- LPL-GPIHBP1 triglyceride-rich lipoprotein processing complex: enables, IPI PMID:31072929
- M-Calpain complex: enables, NAS PMID:9271093
- Mitochondrial calcium uniporter complex, MICU1-MICU2 variant: enables, IPI PMID:32494073
- Matrilin-1 complex: enables, NAS PMID:15075323
- Matrilin-4 complex: enables, NAS PMID:15075323
- NMDA receptor complex, GluN1-GluN2A-GluN2B: enables, ISS
- Active Protein C complex: enables, IPI PMID:12029084
- Cav1.1 voltage-gated calcium channel complex, CACNA2D1-CACNB3-CACNG1 variant: enables, ISS
- Cav1.1 voltage-gated calcium channel complex, CACNA2D3-CACNB4-CACNG1 variant: enables, ISS
- Matrilin-2 complex: enables, NAS PMID:15075323
- Cav1.1 voltage-gated calcium channel complex, CACNA2D1-CACNB2-CACNG1 variant: enables, ISS
- Matrilin-3 complex: enables, NAS PMID:15075323
- Laminin211-nidogen complex: enables, NAS PMID:3109910
- MBL2-MASP2 lectin-protease complex: enables, NAS PMID:25579818
- Kv4.3-KChIP1 channel complex: enables, IDA PMID:17057713
- Fibrin clot: enables, IPI PMID:19296670
- FCN2-MASP2 lectin-protease complex: enables, IPI PMID:17215869
- FCN1-MASP1 lectin-protease complex: enables, IPI PMID:17148457
- Cardiac Troponin complex: enables, IDA PMID:12840750
- ZNT10 calcium-coupled manganese antiporter homodimer: enables, IDA PMID:30755481
- Cav1.1 voltage-gated calcium channel complex, CACNA2D3-CACNB1-CACNG1 variant: enables, ISS
- FCN1-MASP2 lectin-protease complex: enables, IPI PMID:17148457
- Coagulation factor XIIIa complex: enables, NAS PMID:27363989
- Complement C1 complex: enables, IPI PMID:6250896
- Cav1.1 voltage-gated calcium channel complex, CACNA2D1-CACNB4-CACNG1 variant: enables, ISS
- CL-LK-MASP2 lectin-protease complex: enables, IPI PMID:25912189
- NMDA receptor complex, GluN1-GluN2C: enables, NAS PMID:36309015
- Collagen type X trimer: enables, IPI PMID:11839302
- Ryanodine 2 complex: enables, IPI PMID:39278969
- Kv4.2-KChIP2 channel complex: enables, IDA PMID:14980201
- Thrombospondin 4 complex: enables, NAS PMID:16099885
- FCN3-MASP2 lectin-protease complex: enables, IPI PMID:17215869
- Cav1.2 voltage-gated calcium channel complex, CACNA2D1-CACNB3 variant: enables, IDA PMID:27481713
- Matrilin-1 - Matrilin-3 complex: enables, NAS PMID:15075323
- MBL2-MASP1 lectin-protease complex: enables, NAS PMID:25579818
- FCN3-MASP1 lectin-protease complex: enables, IPI PMID:17215869
- Ryanodine 1 complex: enables, IDA PMID:26115329
- Cav1.1 voltage-gated calcium channel complex, CACNA2D3-CACNB2-CACNG1 variant: enables, ISS
- Complement factor I-H-C3b complex: enables, IPI PMID:28671664
- Thrombin-Thrombomodulin complex: enables, IPI PMID:10761923
- Thrombospondin 3 complex: enables, NAS PMID:15094115
- Coagulation factor VIIa complex: enables, IPI PMID:28105277
- Coagulation factor VIIIa-IXa complex: enables, NAS PMID:28397397
- NMDA receptor complex, GluN1-GluN2D: enables, NAS PMID:36959261
- mu-Calpain complex: enables, NAS PMID:16411745
- Coagulation factor Va complex: enables, NAS PMID:12524220
- Complement component C1q complex: enables, IPI PMID:20548024
- Fibrin complex: enables, IPI PMID:19296670
- FCN2-MASP1 lectin-protease complex: enables, IPI PMID:17215869
- Coagulation factor Xa complex: enables, IPI PMID:21345673
